# GIT1

Organism: Homo sapiens
Source: miEAA, miRTarBase mature

microRNAs (6):
hsa-miR-484 hsa-miR-491-5p hsa-miR-149-5p hsa-miR-125a-3p hsa-miR-7-5p hsa-miR-34c-5p
